Rhyncholestes raphanurus: curated Gene Ontology annotations
Source: UniProt-GOA
Evidence codes: ISS sequence or structural similarity

mitochondrial inner membrane (cellular component, GO:0005743)
- MT-CYB (Cytochrome b): located in, ISS
- MT-ND4L (NADH-ubiquinone oxidoreductase chain 4L): located in, ISS

respiratory chain complex I (cellular component, GO:0045271)
- MT-ND4L: part of, ISS

NADH dehydrogenase (ubiquinone) activity (molecular function, GO:0008137)
- MT-ND4L: enables, ISS
